Cell cycle: chromosome dynamics: CENP
Caenorhabditis elegans, WormCat

Genes (4):
F25B4.8, hcp-1, hcp-3, hcp-4
